Organism: Rattus norvegicus
Source: Gene Ontology annotations
Aspect: cellular component
Evidence codes: IEA electronic annotation; ISO sequence orthology

Genes annotated directly (3):
- Mapk6 (mitogen-activated protein kinase 6): located in, IEA; ISO
- Mapkapk5 (MAPK activated protein kinase 5): located in, ISO
- Septin7: located in, ISO

Further genes annotated to more specific terms (16):
- Septin2
- Septin7-ps5
- Septin11
- Septin14
- Septin10
- Septin4
- Septin3
- LOC134483113 (septin-7-like)
- Septin5
- LOC102550225 (septin-7-like)
- Septin12
- Septin8
- Septin6
- LOC134483166 (septin-7-like)
- Septin1
- Septin9

GO term: septin cytoskeleton
The part of the cytoskeleton (the internal framework of a cell) composed of septins and associated proteins. Includes septin cytoskeleton-associated complexes.
Identifier: GO:0032156
Parent terms: is a cytoskeleton
Child terms with annotated genes: septin ring (13); septin complex (17); septin filament array (1); septin collar (1); postsynaptic septin cytoskeleton (1)
